cytosolic large ribosomal subunit
Homo sapiens, Harmonizome dataset COMPARTMENTS Curated Protein Localization Evidence Scores

The large subunit of a ribosome located in the cytosol. (Gene Ontology, GO_0022625)

Set type: cellular component
Association: protein-cellular component associations by integrating evidence from manual literature curation
Measurement: association by literature curation

Genes (52):
RPL10L, RPL11, RPL10, RPL17, RPL15, RPL14, RPL36A, RPL41, RPLP0, RPLP1, RPLP2, RPL13A, RPL13, RPL18, RPL10A, RPL22, RPL23, RPL21, RPL26, RPL27, RPL24, RPL28, RPL29, RPL39L, RPL19,
RPL27A, RPL23A, RPL3, RPL5, RPL4, RPL6, RPL9, RPL8, RPL37A, RPL7A, UBA52, RPL18A, RPL7, RPL35A, RPL30, RPL32, RPL35, RPL34, RPL36, RPL39, RPL38, RPL3L, RPL31, RPL37, RPL12,
FXR2, ZCCHC17
